Organism: Mus musculus
Source: Alliance of Genome Resources curated wild-type expression
Aspect: anatomical structure

Genes expressed here (3):
- Inhba (inhibin beta-A): (TS21, RNA in situ) PMID:7821227
- Inhbb (inhibin beta-B): (TS21, RNA in situ) PMID:7821227
- Fst (follistatin): (TS21, RNA in situ) PMID:7821227

Structure: pleuro-peritoneal canal
Identifier: EMAPA:17707
Parent terms: part of intraembryonic coelom; part of diaphragm
